Organism: Rattus norvegicus
Source: Gene Ontology annotations
Aspect: molecular function
Evidence codes: IBA biological aspect of ancestor; IDA direct assay; IEA electronic annotation; ISO sequence orthology; ISS sequence or structural similarity

Genes annotated directly (4):
- Aadac (arylacetamide deacetylase): enables, IBA; IEA; ISO
- Abhd2: enables, ISO
- Ddhd2 (DDHD domain containing 2): enables, ISO
- Lipe: enables, IDA PMID:6643478; ISS; IEA; ISO

Genes annotated directly: enables, IEA (7):
Dagla, Daglb, Lipa, Lipc, Plb1, Pnlip, Pnliprp2

GO term: diacylglycerol lipase activity
Catalysis of the reaction: a diacylglycerol + H2O = a fatty acid + a monoacylglycerol + H+.
Identifier: GO:0120516
Parent terms: is a lipase activity
